lysosome
Bos taurus, Gene Ontology annotations

A small lytic vacuole that has cell cycle-independent morphology found in most animal cells and that contains a variety of hydrolases, most of which have their maximal activities in the pH range 5-6. The contained enzymes display latency if properly isolated. About 40 different lysosomal hydrolases are known and lysosomes have a great variety of morphologies and functions.

Identifier: GO:0005764
Parent terms: is a lytic vacuole
Child terms with annotated genes: lysosomal membrane (258); primary lysosome (7); secondary lysosome (19); endolysosome (13); mast cell granule (1); lysosomal lumen (20); cytolytic granule (10)
Aspect: cellular component
Evidence codes: EXP inferred from experiment; IBA biological aspect of ancestor; IDA direct assay; IEA electronic annotation; ISS sequence or structural similarity

Genes annotated directly (20):
- ACP2 (acid phosphatase 2, lysosomal): located in, IEA | is active in, IBA
- CALCRL (calcitonin receptor like receptor): colocalizes with, IDA PMID:15613468 | located in, IEA
- CTSB (cathepsin B): is active in, IBA | located in, EXP PMID:1856234; IEA
- CTSD (cathepsin D): is active in, IBA | located in, IEA; ISS
- CYBB (cytochrome b-245 beta chain): located in, IDA PMID:21926345
- ELAPOR1 (endosome-lysosome associated apoptosis and autophagy regulator 1): colocalizes with, IEA
- GLB1 (galactosidase beta 1): is active in, IBA; IEA | located in, IEA; ISS
- GNS (glucosamine (N-acetyl)-6-sulfatase): located in, IEA | is active in, IBA
- HYAL1 (hyaluronidase 1): is active in, IEA | located in, IEA; ISS
- LGMN (legumain): located in, EXP PMID:11983426; IEA; ISS
- MAPKAP1 (MAPK associated protein 1): is active in, ISS; IEA
- MYO5A (myosin VA): colocalizes with, IEA
- PLBD1 (phospholipase B domain containing 1): located in, IDA PMID:23934913; IEA
- PPT1 (palmitoyl-protein thioesterase 1): located in, IDA PMID:8663305; IEA; ISS; ISS PMID:8895569 | is active in, IBA
- PRCP (prolylcarboxypeptidase): located in, IEA | is active in, IBA
- PRDX6 (peroxiredoxin 6): located in, EXP PMID:9787801; IEA
- PSAP (prosaposin): is active in, IBA | located in, IEA; ISS
- RAMP3 (receptor activity modifying protein 3): colocalizes with, IEA
- SMPD1 (sphingomyelin phosphodiesterase 1): is active in, IBA | located in, IDA PMID:18772496; IEA
- TPP1 (tripeptidyl peptidase 1): is active in, IBA | located in, IEA; ISS

Genes annotated directly: located in, IEA; ISS (19):
- CTSS (cathepsin S)
- HAS2 (hyaluronan synthase 2)
- IFNAR1 (interferon alpha and beta receptor subunit 1)
- CTBS (chitobiase)
- CLN5 (CLN5 intracellular trafficking protein)
- MANBA (mannosidase beta)
- ASAH1 (N-acylsphingosine amidohydrolase 1)
- ADA (adenosine deaminase)
- IL1B (interleukin 1 beta)
- CXCR4 (C-X-C motif chemokine receptor 4)
- TLR9 (toll like receptor 9)
- NAGA (alpha-N-acetylgalactosaminidase)
- GBA1 (glucosylceramidase beta 1)
- NPC2 (NPC intracellular cholesterol transporter 2)
- KCMF1 (potassium channel modulatory factor 1)
- GAA (alpha glucosidase)
- ARL8B (ADP ribosylation factor like GTPase 8B)
- DNASE2 (deoxyribonuclease 2, lysosomal)
- CTSK (cathepsin K)

Genes annotated directly: is active in, IBA | located in, IEA (17):
- EPG5 (ectopic P-granules 5 autophagy tethering factor)
- SGSH (N-sulfoglucosamine sulfohydrolase)
- LOC539009 (ras-related GTP-binding protein A)
- RRAGD (Ras related GTP binding D)
- HEXA (hexosaminidase subunit alpha)
- HEXB (hexosaminidase subunit beta)
- AGA (aspartylglucosaminidase)
- PRSS16 (serine protease 16)
- UNC93B1 (unc-93 homolog B1, TLR signaling regulator)
- LOC132345539 (ragulator complex protein LAMTOR5-like)
- CLN3 (CLN3 lysosomal/endosomal transmembrane protein, battenin)
- DRAM1 (DNA damage regulated autophagy modulator 1)
- RRAGB (Ras related GTP binding B)
- EPDR1 (ependymin related 1)
- LOC507930 (ras-related GTP-binding protein C-like)
- RILP (Rab interacting lysosomal protein)
- NEU4 (neuraminidase 4)

Genes annotated directly: located in, IEA (113):
LARS1, F1MUL1, HYAL3, CTSL, BOLA-DRA, SORL1, RPTOR, SNX14, TSC2, SNX1, SLC11A1, UNC13D, SLCO2A1, ABCA5, STX7, DPP7, RNF152, IL4I1, HPS4, TLR7, MTOR, RUFY4, GGA3, VPS36, CD164,
INSR, SCARB2, SIAE, ANK3, TRIM29, ARSG, TMEM79, IDS, A0AAA9RZ99, PIP4K2A, TMEM25, TLR8, NCSTN, SFTPB, A0AAA9TZ89, RASEF, RB1CC1, SLC38A9, MCRS1, VPS41, CLTA, SLC35F6, CTSO, CHID1, PLD1,
MFSD12, ZNRF1, LAMP5, SQSTM1, CREG1, VPS16, GLA, DEPDC5, GALC, LRRK2, TMEM9, PDE1C, ANK2, TFRC, TPCN2, RRAGC, SPG11, SNX16, A0A3Q1NGZ9, NPC1, KLHL22, TNFAIP3, DTX3L, SLC48A1, CTNS,
NAAA, HCK, GABARAP, ABCA2, LAMP3, GPC3, NBR1, TRPM2, WDR45B, CTSZ, ABCB9, LOC101904377, LAMP2, CD74, UVRAG, ACE, SRC, LAPTM5, NPRL3, ANKRD27, IDUA, WWOX, CTSA, HPSE, LOC786974,
FYCO1, KCNQ1, TRPV3, PSEN2, CD68, LOC614882, MCOLN1, RAB38, VPS4A, VPS33A, DNASE2B, LAMP1, GRN

Genes annotated directly: is active in, IBA (11):
- LOC787679 (transmembrane protein 59-like)
- SIDT2 (SID1 transmembrane family member 2)
- LOC532207 (epididymis-specific alpha-mannosidase-like)
- SLC17A5 (solute carrier family 17 member 5)
- LOC528518 (epididymis-specific alpha-mannosidase-like)
- NEU3 (neuraminidase 3)
- NEU2 (neuraminidase 2)
- RAB7A (RAB7A, member RAS oncogene family)
- LOC523503 (epididymis-specific alpha-mannosidase)
- LYST (lysosomal trafficking regulator)
- MAN2B1 (mannosidase alpha class 2B member 1)

Genes annotated directly: is active in, IEA (7):
HYAL4, IRGQ, BORCS7, RNF167, BLOC1S2, MFSD2A, TMEM163

Genes annotated directly: is active in, IEA | located in, IEA (4):
- GALNS (galactosamine (N-acetyl)-6-sulfatase)
- PLD3 (phospholipase D family member 3)
- PLD4 (phospholipase D family member 4)
- SPNS1 (SPNS lysolipid transporter 1, lysophospholipid)

Genes annotated directly: located in, IEA; ISS | is active in, IBA (5):
CTSC, DRAM2, IFI30, LAMTOR4, TMEM175

Genes annotated directly: located in, ISS (9):
ATP6V1A LAMTOR1 LAPTM4B ITM2C TMEM97 RNF183 GJA1 MARCHF3 HYAL2

Genes annotated directly: located in, ISS; IEA (23):
ARSK, CTSH, RAB8A, TMEM106B, VAMP8, SHKBP1, GGH, LDLR, CRYAB, FTH1, TRIM17, BACE1, RAB3A, ARSA, CPQ, CTSV, FUCA1, PCYOX1, WDR48, RNASE6, TIPE2, VMA22, ARRDC3

Genes annotated directly: is active in, IBA | located in, ISS; IEA (7):
GLMP, LAMTOR5, NAPSA, NEU1, PLA2G15, PPT2, RAB7B

Genes annotated directly: is active in, IBA | located in, ISS (6):
- TMEM59 (transmembrane protein 59)
- RRAGA (Ras related GTP binding A)
- MARCHF8 (membrane associated ring-CH-type finger 8)
- MFSD1 (major facilitator superfamily domain containing 1)
- VPS33B (VPS33B late endosome and lysosome associated)
- AP5M1 (adaptor related protein complex 5 subunit mu 1)

Further genes annotated to more specific terms (208):
CCZ1, CDIP1, SLC2A6, SORT1, RNF19B, LOC781726, RAB12, TECPR1, A0A3Q1LT19, STX17, UBXN6, HPS6, MPEG1, ARL8A, SLC39A8, FNIP2, BLOC1S1, SLC31A2, TASL, SLC39A14, ATP6V0D2, NPRL2, CYB561A3, LOC616323, ACP3,
ATP6V1G1, CUBN, TRIM23, KICS2, P2RX4, RAB44, BOLA-DQB1, SZT2, M6PR, MROH1, STING1, VPS13A, FFAR4, MIOS, SYT7, LOC107132075, ARF1, ITFG2, KXD1, MLST8, RAB30, SLC66A1, SEH1L, TMEM63C, BOLA-DOA,
B2M, PLEKHM2, RAP2A, PIP4P2, TMEM45B, FLCN, TMEM165, SLC29A3, TM6SF1, CHMP5, TFE3, RAB39B, CD1B5, TMEM44, SPAAR, LITAF, GPR143, RHEB, G5E5T5, KCNK6, SAR1B, SLC12A9, CHMP4C, NSG1, SLC7A11,
SLC37A3, PIP4P1, G5E5G7, SEC13, SLC11A2, LMBRD1, LOC512286, MAP1LC3A, ATP13A2, TFEB, SLC30A4, TPCN1, LOC112441543, RUFY3, F1MHU6, ATP1A1, HGSNAT, CLNK, A0AAA9T4U7, PRTN3, CHMP1B, LOC788175, VOPP1, TM9SF1, LOC104970886,
ELANE, OSBPL9, MITF, TSPAN1, CD1B, BOLA-DRB3, LAPTM4A, STXBP2, FCMR, CD1A, SERPINB1, CHMP6, G3X693, SLC7A14, CD1E, NKG7, PLEKHM1, VAMP2, TMEM192, TIAL1, GPR137, SLC46A3, BOLA-DRB2, BRI3, CLCN7,
ATP6AP2, LAMTOR3, VAMP7, GPR137B, SLC17A9, RAB39A, ATP6V0D1, A0ABI0NSB2, RNF13, HSPA8, ATP6V0C, NAGLU, SLC30A2, A0AAA9TZS7, SNRNP70, FNIP1, A0A3Q1MM35, VPS11, TBC1D7, CD1D, LRRC8E, SLC38A7, PRF1, BORCS6, ATP6V1D,
SLC30A10, PRKCD, TAB2, BOLA-DQA2, LOC512464, A0AAA9T9A8, TMEM106A, WDR24, LRBA, ARF6, SLC30A3, MARCHF1, NSG2, STX3, ABHD6, F1MY67, SLC26A11, CALR, LOC783993, LOC782367, SPPL2B, DEPTOR, WDR81, SLC15A4, TMEM150C,
F1MUR8, MYO7A, FTL, OSBPL10, ATP6V1E1, BORCS5, CLCN6, PLBD2, SPPL2A, SLC15A3, LAMTOR2, MARCHF2, SAR1A, SPAG9, GPR137C, VTI1B, WDR59, TM4SF5, PDGFRB, RNASET2, CHMP3, BORCS8, TMEM9B, ATP10B, TMEM63B,
LITAFD, F1MFJ1, A0ABI0NRW7, CD63, TMEM63A, BOLA-DMB, CLCN3, CHMP4A
